Organism: Homo sapiens
Source: LncTarD

Negatively regulated targets (1):
- HOTTIP (HOXA distal transcript antisense RNA): Hepatocellular carcinoma, cancer progression(-); PMID 29535540

Regulator (lncRNA or gene): miR-122 (microRNA 122)
